Organism: Mus musculus
Source: Gene Ontology annotations
Aspect: molecular function
Evidence codes: IBA biological aspect of ancestor; IEA electronic annotation; IPI physical interaction; ISO sequence orthology; ISS sequence or structural similarity

Genes annotated directly (5):
- Cx3cr1: enables, IPI with UniProtKB:P78423 (part of cell adhesion) PMID:10187784; IEA; ISO
- Itga4 (integrin alpha 4): contributes to, ISS; ISO
- Itgav (integrin alpha V): contributes to, ISS; IEA; ISO
- Itgb1 (integrin beta 1 (fibronectin receptor beta)): contributes to, ISS; IBA; IEA; ISO
- Itgb3 (integrin beta 3): contributes to, ISS; IEA; ISO

GO term: C-X3-C chemokine binding
Binding to a C-X3-C chemokine; C-X3-C chemokines have three amino acids between the first two cysteines of the characteristic four-cysteine motif.
Identifier: GO:0019960
Parent terms: is a chemokine binding
